microRNA set: mir-1905
Organism: Mus musculus
Source: miEAA, miRBase Family precursor

microRNAs (1):
- mmu-mir-1905
